Compound: clonidine
Species: Homo sapiens
Database: DSigDB
Evidence: ChEMBL activity

Targets (4):
- CYP2C9 (cytochrome P450 family 2 subfamily C member 9): AC50 7943.28 nM; Potency 7943.3 nM
- CYP2C19 (cytochrome P450 family 2 subfamily C member 19): Potency 5011.9 nM; AC50 5011.87 nM
- ADRA2A (adrenoceptor alpha 2A)
- CYP2D6 (cytochrome P450 family 2 subfamily D member 6 (gene/pseudogene)): Potency 10000.0 nM; AC50 10000.0 nM
